Organism: Mus musculus
Source: miEAA, NPInter mature

microRNAs (47):
- mmu-miR-106a-5p
- mmu-miR-106b-5p
- mmu-miR-1192
- mmu-miR-129-2-3p
- mmu-miR-154-5p
- mmu-miR-17-5p
- mmu-miR-181a-5p
- mmu-miR-181b-5p
- mmu-miR-181c-5p
- mmu-miR-181d-5p
- mmu-miR-1962
- mmu-miR-205-5p
- mmu-miR-20a-5p
- mmu-miR-20b-5p
- mmu-miR-211-5p
- mmu-miR-291a-3p
- mmu-miR-294-3p
- mmu-miR-295-3p
- mmu-miR-302b-3p
- mmu-miR-302c-3p
- mmu-miR-302d-3p
- mmu-miR-326-3p
- mmu-miR-330-5p
- mmu-miR-335-5p
- mmu-miR-351-5p
- mmu-miR-362-5p
- mmu-miR-379-5p
- mmu-miR-411-3p
- mmu-miR-452-3p
- mmu-miR-485-5p
- mmu-miR-488-3p
- mmu-miR-495-3p
- mmu-miR-500-3p
- mmu-miR-542-3p
- mmu-miR-5624-3p
- mmu-miR-6339
- mmu-miR-6367
- mmu-miR-6370
- mmu-miR-6383
- mmu-miR-6394
- mmu-miR-6413
- mmu-miR-6540-5p
- mmu-miR-7220-3p
- mmu-miR-7239-3p
- mmu-miR-760-3p
- mmu-miR-876-5p
- mmu-miR-93-5p

microRNA set: NONMMUG007209
